GOBP_FLAVONOID_METABOLIC_PROCESS
Homo sapiens, MSigDB 2026.2.Hs, GO biological process

flavonoid metabolic process

Exact source: GO:0009812

Members (16):
CYP1A1, LCT, SULT1A1, SULT1A3, SULT1A4, SULT1B1, SULT1C4, UGT1A1, UGT1A10, UGT1A3, UGT1A4, UGT1A5, UGT1A6, UGT1A7, UGT1A8, UGT1A9
